Organism: Sus scrofa
Source: Gene Ontology annotations
Aspect: biological process
Evidence codes: IEA electronic annotation

Genes annotated directly (1):
- NFIB (nuclear factor I B): involved in, IEA

GO term: type II pneumocyte differentiation
The process in which a relatively unspecialized cell acquires specialized features of a type II pneumocyte. A type II pneumocyte is a surfactant secreting cell that contains abundant cytoplasm containing numerous lipid-rich multilamellar bodies.
Identifier: GO:0060510
Synonyms: great alveolar cell differentiation
Parent terms: is a columnar/cuboidal epithelial cell differentiation; is a lung epithelial cell differentiation
